OV90 OVARY
Homo sapiens, Enrichr library Cancer Cell Line Encyclopedia

Set type: genes highly expressed in a cancer cell line relative to other lines
Resource: https://portals.broadinstitute.org/ccle/home

Genes (210):
A1CF, A2M, AADAC, ACE2, ACOT12, ADAM28, ADGB, ADGRV1, ADH1A, ADH1C, AK8, ALB, ALOX15, AMELX, ANGPT2, ANKRD55, ANXA10, AOC3, APLNR, APOA1, APOC1, APOE, APOH, AQP4, ARSL,
ASB12, ATP12A, B3GALT5-AS1, B3GNT6, BBOX1, BCL2L14, BTN1A1, C5, C8A, CACHD1, CAPN12, CBLIF, CCL26, CD7, CDH12, CDH26, CDH6, CEACAM7, CEBPA, CELA2A, CFP, CHST9, CLCA1, CLDN18, CLDN6,
CPA2, CRKL, CYP1B1-AS1, CYP2C18, DACT2, DNASE1, DUSP13B, DUSP21, DUSP9, EGFEM1P, ENKUR, ENTPD5, EPHB6, FGA, FGB, FGG, FLJ39582, FOXA2, FOXA3, FOXD2, FUT2, FZD5, GC, GNGT1, GPC3,
GRK1, GSTA1, H6PD, HABP2, HIC2, HSD17B2, HSD3B1, HSD3B2, HYAL4, IL4, IL9, ISX, ITIH2, JCAD, KANK4, KCNJ13, KCNJ16, KEL, KIAA0513, KLHL22, KLK1, KLK13, L1TD1, LEFTY1, LINC00261,
LINC00479, LIPC, LOC100128893, LOC100288198, LOC100506030, LOC100506816, LOC100507480, LOC100507579, LOC283089, LOC285419, LOC440173, LOC723809, LOC731779, LYPD6B, LYZ, LZTR1, MAMSTR, MATN3, MED15, MSMB, MTTP, MUCL3, MYH4, MYO18B, NLRP7,
NR1H4, NRG3, NTF3, NTS, NUDT9, NWD2, NYAP2, NYNRIN, PI4KA, PIEZO2, PIK3C2G, PIK3R6, PLAAT5, PLCXD1, PLEKHA4, PON1, PPARGC1A, PPM1N, PRDM16, PRDM16-DT, PRL, PRSS1, PRSS3P2, PSAPL1, PTPRH,
RALGPS1, RALYL, RARRES2, RASSF9, REG4, RGS5, RIPPLY1, RMC1, RNASE1, SALL4, SCARF2, SCRG1, SELP, SEMA4G, SEMA6D, SERPIND1, SIGLEC11, SLC19A3, SLC3A1, SLC46A1, SLC5A12, SLC7A4, SLC7A7, SLCO2A1, SNAP29,
SP8, SPACA6, SPATA16, SPINK1, SPINK5, ST6GALNAC1, STRN4, SULT1B1, SULT1E1, SYNPO, TAFA2, TAL2, TCN1, TDO2, TECPR1, TFF1, TFF2, THAP7, TLN2, TM4SF5, TMEM212, TMEM92, TNFSF4, TRPV6, USP44,
VSIG1, VTN, WDR72, WTIP, ZDHHC7, ZFAT, ZFPM1, ZNF444, ZNF628, ZNF74
